Organism: Streptococcus pyogenes
Source: iModulonDB, dataset modulome
Method: independent component analysis of an RNA expression compendium
Expression variance explained: 1.11%

Member genes:
- malG (SP5448_04315): sugar ABC transporter permease [Inorganic ion transport and metabolism]
- malF (SP5448_04320): sugar ABC transporter permease [Inorganic ion transport and metabolism]
- malX (SP5448_04325): sugar ABC transporter substrate-binding protein [Carbohydrate transport and metabolism]
- malQ (SP5448_04335): 4-alpha-glucanotransferase [Carbohydrate transport and metabolism]
- glgP (SP5448_04340): maltose phosphorylase [Carbohydrate transport and metabolism]
- fruA (SP5448_06245): PTS fructose transporter subunit IIC [Carbohydrate transport and metabolism]
- pfkB (SP5448_06250): phosphofructokinase [Coenzyme transport and metabolism]
- fruR (SP5448_06255): DeoR faimly transcriptional regulator [Transcription]
- SP5448_07380: multidrug ABC transporter permease [Function unknown]
- SP5448_07385: ABC transporter permease [Function unknown]
- SP5448_07390: sugar ABC transporter ATP-binding protein [Function unknown]
- ccpA (SP5448_07415): catabolite control protein A [Transcription]
- pulA (SP5448_08545): amylopullulanase [Carbohydrate transport and metabolism]
- dexB (SP5448_08550): glucan 1,6-alpha-glucosidase [Carbohydrate transport and metabolism]
- rgfB (SP5448_08590): exodeoxyribonuclease III [Replication, recombination and repair]
- ptsG (SP5448_08595): PTS system glucose/maltose-specific transporter subunit IIBCA [Carbohydrate transport and metabolism]

iModulon: MalR iModulon
Regulator: MalR
Category: Uncharacterized
Overlap with the known regulon: precision 56%, recall 90%
